Organism: Homo sapiens
Source: Harmonizome dataset Sanger Dependency Map Cancer Cell Line Proteomics
Set type: cell line
Association: gene-cell line associations by differential expression of genes across cell lines
Measurement: protein expression by mass spectrometry

Higher abundance (100):
- ACTN2 (actinin alpha 2)
- ACTN4 (actinin alpha 4)
- AFG3L2 (AFG3 like matrix AAA peptidase subunit 2)
- AHR (aryl hydrocarbon receptor)
- AIFM2 (AIF family member 2, ferroptosis suppressor)
- AKAP13 (A-kinase anchoring protein 13)
- AP1B1 (adaptor related protein complex 1 subunit beta 1)
- ATL2 (atlastin GTPase 2)
- ATP1A1 (ATPase Na+/K+ transporting subunit alpha 1)
- ATPAF2 (ATP synthase mitochondrial F1 complex assembly factor 2)
- C1QBP (complement C1q binding protein)
- CAST (calpastatin)
- CCNYL1 (cyclin Y like 1)
- CD9 (CD9 molecule)
- CHCHD6 (coiled-coil-helix-coiled-coil-helix domain containing 6)
- CSNK1A1 (casein kinase 1 alpha 1)
- CTSV (cathepsin V)
- DACH1 (dachshund family transcription factor 1)
- DCP1A (decapping mRNA 1A)
- DHRS7B (dehydrogenase/reductase 7B)
- DSC2 (desmocollin 2)
- DSP (desmoplakin)
- ECH1 (enoyl-CoA hydratase 1)
- ERAL1 (Era like 12S mitochondrial rRNA chaperone 1)
- ERP44 (endoplasmic reticulum protein 44)
- EXOSC3 (exosome component 3)
- FASTKD4 (FASTK mitochondrial RNA regulator 4)
- FBLL1 (fibrillarin like rRNA 2'-O-methyltransferase 1)
- FDX1 (ferredoxin 1)
- FKRP (fukutin related protein)
- FOXRED1 (FAD dependent oxidoreductase domain containing 1)
- GALNT3 (polypeptide N-acetylgalactosaminyltransferase 3)
- GBF1 (golgi brefeldin A resistant guanine nucleotide exchange factor 1)
- GNB4 (G protein subunit beta 4)
- GOLPH3L (golgi phosphoprotein 3 like)
- GOT2 (glutamic-oxaloacetic transaminase 2)
- HACL1 (2-hydroxyacyl-CoA lyase 1)
- HNRNPL (heterogeneous nuclear ribonucleoprotein L)
- HSD17B11 (hydroxysteroid 17-beta dehydrogenase 11)
- IPO11 (importin 11)
- ITGB8 (integrin subunit beta 8)
- JAK1 (Janus kinase 1)
- LAS1L (LAS1 like ribosome biogenesis factor)
- LOC105375028 (uncharacterized LOC105375028)
- LRPPRC (leucine rich pentatricopeptide repeat containing)
- MANBAL (mannosidase beta like)
- MKRN2 (makorin ring finger protein 2)
- MOV10 (Mov10 RNA helicase)
- MPI (mannose phosphate isomerase)
- MRPS10 (mitochondrial ribosomal protein S10)
- MRPS12 (mitochondrial ribosomal protein S12)
- MRPS17 (mitochondrial ribosomal protein S17)
- MRPS22 (mitochondrial ribosomal protein S22)
- MRPS25 (mitochondrial ribosomal protein S25)
- MRPS26 (mitochondrial ribosomal protein S26)
- MRPS34 (mitochondrial ribosomal protein S34)
- MTHFD1L (methylenetetrahydrofolate dehydrogenase (NADP+ dependent) 1 like)
- MTR (5-methyltetrahydrofolate-homocysteine methyltransferase)
- MYO1B (myosin IB)
- NFS1 (NFS1 cysteine desulfurase)
- NIP7 (nucleolar pre-rRNA processing protein NIP7)
- NUP210 (nucleoporin 210)
- OTUD4 (OTU deubiquitinase 4)
- PAK1 (p21 (RAC1) activated kinase 1)
- PARN (poly(A)-specific ribonuclease)
- PDP1 (pyruvate dehydrogenase phosphatase catalytic subunit 1)
- PDXP (pyridoxal phosphatase)
- PHLDB2 (pleckstrin homology like domain family B member 2)
- PTPMT1 (protein tyrosine phosphatase mitochondrial 1)
- PTPN2 (protein tyrosine phosphatase non-receptor type 2)
- RAB31 (RAB31, member RAS oncogene family)
- RALA (RAS like proto-oncogene A)
- RIPK1 (receptor interacting serine/threonine kinase 1)
- SACK1G (scaffolding CK1 anchoring protein G)
- SAR1B (secretion associated Ras related GTPase 1B)
- SARS2 (seryl-tRNA synthetase 2, mitochondrial)
- SCD5 (stearoyl-CoA desaturase 5)
- SCO1 (synthesis of cytochrome C oxidase 1)
- SDF2 (stromal cell derived factor 2)
- SLC12A2 (solute carrier family 12 member 2)
- SLC1A5 (solute carrier family 1 member 5)
- SLIRP (SRA stem-loop interacting RNA binding protein)
- SOD1 (superoxide dismutase 1)
- SUGP1 (SURP and G-patch domain containing 1)
- SUPT5H (SPT5 homolog, DSIF elongation factor subunit)
- TEX10 (testis expressed 10)
- TIMM50 (translocase of inner mitochondrial membrane 50)
- TMEM11 (transmembrane protein 11)
- TMEM40 (transmembrane protein 40)
- TMEM43 (transmembrane protein 43)
- TMTC3 (transmembrane O-mannosyltransferase targeting cadherins 3)
- TOMM40 (translocase of outer mitochondrial membrane 40)
- TRBV7-6 (T cell receptor beta variable 7-6)
- TTC7A (tetratricopeptide repeat domain 7A)
- USP9X (ubiquitin specific peptidase 9 X-linked)
- VAPA (VAMP associated protein A)
- VGF (VGF nerve growth factor inducible)
- WSCD1 (WSC domain sialate O sulfotransferase 1)
- YES1 (YES proto-oncogene 1, Src family tyrosine kinase)
- ZNF148 (zinc finger protein 148)

Lower abundance (100):
ACOT2, ADGRE5, AIP, AKAP17A, ANKRD30B, AP1M1, ARL3, BAG5, BAX, BCL7A, C11orf58, C3, C8orf33, CCDC22, CCP110, CENPF, CFDP1, CHMP5, CMPK1, COPB2, COPS3, CTR9, CUTA, DCPS, DRG2,
DYNC1I2, DYNLL1, EPB41, ETFA, EXOSC5, FAF1, FCHSD2, FILIP1, GABARAPL2, GATAD2B, GPKOW, GTF3C4, GTPBP1, HGH1, HINT2, HRCT1, IFT140, INPP5D, ISYNA1, KCTD15, KIF5B, KLC1, KRI1, LARP4B, LMTK2,
LOC100653005, LOC105376613, MAGI3, MAN2A2, MCL1, MED15, MED22, MEPCE, MORF4L1, MRGBP, MYL6B, NAE1, NELFCD, NTMT1, PATL1, PHPT1, PIP4K2A, PPIL3, PRADC1, PRPSAP2, PTRH1, RFC3, RNF25, RPIA, SBDS,
SCEL, SERF2, SKIC3, SLC44A1, SLC4A1AP, SMAP1, SPRR1B, SREK1, SUGP2, TLN1, TMSB10, TRAPPC8, TRIM72, TRMT1, TSSC4, UBA3, UBAP2, UBE2O, UBQLN4, UNC119B, VIS1, VPS4B, WBP2, YTHDF2, ZSWIM8

Set: SKN-3
cell line derived from -666 (Catalogue of Somatic Mutations In Cancer)
Link: https://cellmodelpassports.sanger.ac.uk/passports/SIDM00375
